Organism: Xenopus laevis
Source: Gene Ontology annotations
Aspect: molecular function
Evidence codes: IEA electronic annotation

Genes annotated directly: enables, IEA (5):
- acp1.L (acid phosphatase 1 L homeolog)
- acp1.S (acid phosphatase 1 S homeolog)
- ptpn12.L
- ptpn12.S
- ptpn18.S

GO term: non-membrane spanning protein tyrosine phosphatase activity
Catalysis of the reaction: non-membrane spanning protein tyrosine phosphate + H2O = non-membrane spanning protein tyrosine + phosphate.
Identifier: GO:0004726
Parent terms: is a protein tyrosine phosphatase activity
